Organism: Danio rerio
Source: FishEnrichr library GO Biological Process 2018
Set type: genes annotated to a Gene Ontology biological process

Genes (30):
arcn1a, arcn1b, arf4a, arfgap2, arfgap3, atp9b, cog4, cog7, copa, copb2, copz1, copz2, dnajc28, ergic1, ergic2, ergic3, golph3, golph3l, rab41, rab6ba, rab6bb, rer1, rint1, sec22ba, sec22bb,
si:ch211-225b10, si:dkey-27b3, stx18, tmem115, zgc:77650

Set: retrograde vesicle-mediated transport, Golgi to ER (GO:0006890)
